Phenotype: auxotrophy (inositol)
Species: Saccharomyces cerevisiae S288C
Database: Saccharomyces Genome Database phenotype annotations
Parent terms: is a auxotrophy

Genes whose perturbation gives this phenotype (23):
- INO80 (chromatin-remodeling ATPase INO80): null, classical genetics PMID:10361278; null, classical genetics, elevated temperature (37°C) PMID:19841481
- HAC1 (transcription factor HAC1): null, classical genetics, elevated temperature (37°C) PMID:19841481
- IES6 (Ies6p): null, classical genetics, elevated temperature (37°C) PMID:19841481
- RPB4 (DNA-directed RNA polymerase II subunit RPB4): null, classical genetics PMID:2674672
- SCS2 (phosphatidylinositol-binding protein SCS2): null, classical genetics, elevated temperature (37°C) PMID:19841481
- RPB2 (DNA-directed RNA polymerase II core subunit RPB2): conditional, classical genetics, permissive temperature (24°C) PMID:2406558
- BCK1 (mitogen-activated protein kinase kinase kinase BCK1): null, classical genetics, elevated temperature (37°C) PMID:19841481
- ESS1 (peptidylprolyl isomerase ESS1): conditional, classical genetics, permissive temperature (30°C), auxotrophinc fof inositol; similar results with ess1-A144T PMID:19332564
- RPO21 (DNA-directed RNA polymerase II core subunit RPO21): conditional, classical genetics, permissive temperature (24°C) PMID:2406567; repressible, classical genetics PMID:8849884
- IRE1 (bifunctional endoribonuclease/protein kinase IRE1): null, classical genetics, elevated temperature (37°C) PMID:19841481
- SNF1 (AMP-activated serine/threonine-protein kinase catalytic subunit SNF1): null, classical genetics, elevated temperature (37°C) PMID:19841481
- TRA1 (histone acetyltransferase TRA1): dominant negative, classical genetics PMID:20635087; null, classical genetics, permissive temperature (30°C) PMID:29626083
- RKR1 (ubiquitin-protein ligase RKR1): null, classical genetics PMID:17283062
- TRL1 (tRNA ligase): conditional, classical genetics PMID:8898194
- SLT2 (mitogen-activated serine/threonine-protein kinase SLT2): null, classical genetics, elevated temperature (37°C) PMID:19841481
- SNF2 (SWI/SNF catalytic subunit SNF2): null, classical genetics, elevated temperature (37°C) PMID:19841481
- TFB4 (TFIIH/NER complex subunit TFB4): reduction of function, classical genetics PMID:10506223
- SPT7 (SAGA histone acetyltransferase complex subunit SPT7): null, classical genetics PMID:20635087
- RPB9 (DNA-directed RNA polymerase II core subunit RPB9): null, classical genetics PMID:7800482
- SNF4 (AMP-activated serine/threonine-protein kinase regulatory subunit SNF4): null, classical genetics, elevated temperature (37°C) PMID:19841481
- INO1 (inositol-3-phosphate synthase INO1): unspecified, classical genetics PMID:1093935; null, classical genetics PMID:2642902; reduction of function, classical genetics PMID:23902760
- SCS3 (fatty acyl-CoA diphosphatase): null, classical genetics, elevated temperature (37°C) PMID:19841481; null, classical genetics PMID:32915949; null, classical genetics, inositol autotrophy complemented by expression of human FIT2 PMID:32915949
- PMR1 (Ca(2+)/Mn(2+)-transporting P-type ATPase PMR1): null, classical genetics PMID:9571246
